Organism: Mus musculus
Source: miEAA, miRTarBase mature

microRNAs (3):
mmu-miR-15a-5p, mmu-miR-26a-5p, mmu-miR-541-5p

microRNA set: Rhobtb3
